microtubule binding
Mus musculus, miEAA, miRPathDB GO Molecular function mature

microRNAs (4):
- mmu-miR-1306-5p
- mmu-miR-466b-5p
- mmu-miR-466c-5p
- mmu-miR-466o-5p
